GOBP_GAS_TRANSPORT
Mus musculus, MSigDB 2026.2.Mm, GO biological process

gas transport

Exact source: GO:0015669

Members (24):
Hbq1a Rhbg Aqp4 Hba-x Cygb Car4 Aqp6 Hbb-y Hbb-bh2 Car2 Bpgm Aqp5 Hbb-bh1 Ngb Hbb-bs Mb Hba-a1 Aqp1 Car12 Hbq1b Chd4 Rhcg Car14 Rhag
